microRNA set: GO0016139 glycoside catabolic process
Species: Homo sapiens
Database: miEAA, miRWalk GO mature

microRNAs (5):
- hsa-miR-193b-3p
- hsa-miR-769-5p
- hsa-miR-331-3p
- hsa-miR-615-3p
- hsa-miR-455-3p
